# hepatic stellate cell activation

Organism: Homo sapiens
Source: Gene Ontology annotations
Aspect: biological process
Evidence codes: IEA electronic annotation

A change in the morphology or behavior of a hepatic stellate cell resulting from exposure to a cytokine, chemokine, hormone, cellular ligand or soluble factor.

Genes annotated directly (3):
- IL10RA (interleukin 10 receptor subunit alpha): involved in, IEA
- AKAP12 (A-kinase anchoring protein 12): involved in, IEA
- GCLM (glutamate-cysteine ligase modifier subunit): involved in, IEA

Identifier: GO:0035733
Parent terms: is a fibroblast activation
